# Echovirus E2 2C

Organism: Homo sapiens
Source: Enrichr library Virus-Host PPI P-HIPSTer 2020
Set type: human proteins that interact, or are predicted to interact, with a virus or viral protein
Resource: http://phipster.org/

Genes (32):
- ATM (ATM serine/threonine kinase)
- BAG3 (BAG cochaperone 3)
- BRCA1 (BRCA1 DNA repair associated)
- CD55 (CD55 molecule (Cromer blood group))
- CTNNB1 (catenin beta 1)
- CXADR (CXADR cell adhesion molecule)
- DYNC1H1 (dynein cytoplasmic 1 heavy chain 1)
- FN1 (fibronectin 1)
- GRB2 (growth factor receptor bound protein 2)
- MCM7 (minichromosome maintenance complex component 7)
- PAICS (phosphoribosylaminoimidazole carboxylase and phosphoribosylaminoimidazolesuccinocarboxamide synthase)
- PSMC1 (proteasome 26S subunit, ATPase 1)
- PSMC2 (proteasome 26S subunit, ATPase 2)
- PSMC4 (proteasome 26S subunit, ATPase 4)
- PSMC6 (proteasome 26S subunit, ATPase 6)
- RAD23B (RAD23 nucleotide excision repair protein B)
- SFN (stratifin)
- SRC (SRC proto-oncogene, non-receptor tyrosine kinase)
- STAT1 (signal transducer and activator of transcription 1)
- STAT3 (signal transducer and activator of transcription 3)
- TAP2 (transporter 2, ATP binding cassette subfamily B member)
- TERF1 (telomeric repeat binding factor 1)
- TERF2 (telomeric repeat binding factor 2)
- TK1 (thymidine kinase 1)
- UBC (ubiquitin C)
- VCP (valosin containing protein)
- YWHAB (tyrosine 3-monooxygenase/tryptophan 5-monooxygenase activation protein beta)
- YWHAE (tyrosine 3-monooxygenase/tryptophan 5-monooxygenase activation protein epsilon)
- YWHAG (tyrosine 3-monooxygenase/tryptophan 5-monooxygenase activation protein gamma)
- YWHAH (tyrosine 3-monooxygenase/tryptophan 5-monooxygenase activation protein eta)
- YWHAQ (tyrosine 3-monooxygenase/tryptophan 5-monooxygenase activation protein theta)
- YWHAZ (tyrosine 3-monooxygenase/tryptophan 5-monooxygenase activation protein zeta)
